adipokinetic hormone binding
Drosophila melanogaster, Gene Ontology annotations

Binding to an adipokinetic hormone. Adipokinetic hormones (AKHs) are peptide hormones that are involved in the mobilization of sugar and lipids from the insect fat body during energy-requiring activities such as flight and locomotion. They also contribute to hemolymph sugar homeostasis.

Identifier: GO:0097004
Synonyms: AKH binding
Parent terms: is a peptide hormone binding
Aspect: molecular function
Evidence codes: IPI physical interaction

Genes annotated directly (1):
- AkhR (Adipokinetic hormone receptor): enables, IPI with Akh PMID:11904407
